GO term: fibronectin binding
Species: Gallus gallus
Database: Gene Ontology annotations
Description: Binding to a fibronectin, a group of related adhesive glycoproteins of high molecular weight found on the surface of animal cells, connective tissue matrices, and in extracellular fluids.
Identifier: GO:0001968
Parent terms: is a protein binding
Aspect: molecular function
Evidence codes: IBA biological aspect of ancestor; IEA electronic annotation

Genes annotated directly: enables, IBA; IEA (4):
A0A8V0XYB6 ITGB3 IGFBP5 ITGB1

Genes annotated directly: enables, IEA (8):
EPHA1, HSD17B12, ITGAV, LRRC15, MYOC, PLEKHA2, THBS1, TNFAIP6
